Organism: Mus musculus
Source: Gene Ontology annotations
Aspect: biological process
Evidence codes: IEA electronic annotation; IMP mutant phenotype; ISO sequence orthology

Genes annotated directly (2):
- Baiap3 (BAI1-associated protein 3): involved in, IEA; ISO
- Snx19 (sorting nexin 19): acts upstream of or within, IMP (occurs in type B pancreatic cell) PMID:24843546 | involved in, IEA

GO term: dense core granule maturation
Steps required to transform a dense core granule generated at the trans-Golgi network into a fully formed and transmissible dense core granule. Dense core granule maturation proceeds through clathrin-mediated membrane remodeling events and is essential for efficient processing of cargo within dense core granules as well as for removing factors that might otherwise interfere with dense core granule trafficking and exocytosis.
Identifier: GO:1990502
Synonyms: dense core vesicle maturation
Parent terms: is a secretory granule maturation
